methylglyoxal reductase (NADPH) (acetol producing) activity
Pseudomonas aeruginosa PAO1, Gene Ontology annotations

Catalysis of the reaction: hydroxyacetone + NADP+ = H+ + methylglyoxal + NADPH.

Identifier: GO:1990002
Synonyms: methylglyoxal reductase (NADPH-dependent, acetol producing)
Parent terms: is a oxidoreductase activity, acting on the CH-OH group of donors, NAD or NADP as acceptor
Aspect: molecular function
Evidence codes: IBA biological aspect of ancestor

Genes annotated directly (1):
- PA4167 (2,5-diketo-D-gluconate reductase B): enables, IBA
